GO term: lipopolysaccharide binding
Species: Dictyostelium discoideum
Database: Gene Ontology annotations
Description: Binding to a lipopolysaccharide.
Identifier: GO:0001530
Synonyms: LPS binding
Parent terms: is a lipid binding; is a carbohydrate derivative binding
Aspect: molecular function
Evidence codes: IDA direct assay

Genes annotated directly (1):
- grlL (G-protein-coupled receptor family 3 protein 11): enables, IDA PMID:29799847
